Gene set: PMC9633745-mmc3.xlsx-Table S2-Up-regulated In MSC-2
Species: Homo sapiens
Database: Enrichr library Rummagene signatures
Study: PMC9633745
Set type: gene sets mined from supplementary tables of open-access papers
Resource: https://rummagene.com/

Labelled up (183):
ABHD2, ACSL4, ADAMTS5, AKR1C1, AKR1C2, AKR1C3, AKR1C4, ANGPT2, ANKH, ANKRD35, APOE, ARHGEF3, ARRDC3, ARSI, BAALC, BAX, BDKRB2, BHLHE41, BMP2, BOC, BRINP1, BTG1, C1R, C1S, CAMK2N1,
CCN5, CD74, CDK5RAP2, CDKN1A, CDO1, CFI, CHI3L1, CISD1, CLK1, CMTM8, COL14A1, COL6A2, COL6A3, COL7A1, COL8A1, COLEC12, CTHRC1, CTNNB1, CTSF, DBP, DDIT4L, EDIL3, EDNRA, EFNB1, EGR1,
EMILIN1, ENPP1, EPHX1, EPSTI1, ERMN, ETV1, FAM20C, FBXO32, FGF7, FOS, FOSB, FTH1, FZD1, GADD45B, GAP43, GAS1, GBP1, GBP2, GBP3, GEM, GFPT2, GGT5, GLIS3, GPC6, HBP1,
HDAC5, HLA-DMA, HLA-DRA, HLA-DRB1, HLA-DRB3, HLA-DRB4, HLA-DRB5, HMOX1, HOXA5, HSD11B1, HTRA3, ID1, ID2, ID3, IER3, IER5L, IFITM1, IFITM3, IL11, INSIG1, IRX3, ITGA10, JUNB, KCNK15, KLF9,
KLHL24, LACC1, LBP, LSP1, MAPK10, MARCKSL1, MDK, MIF, MMP14, MMP2, MNDA, MRC2, MT1X, MT2A, MYLIP, NAMPT, NET1, NETO2, NINJ1, NMB, NNMT, NOP53, NRP2, OLFM2, OLFML2B,
PAM, PCOLCE, PDGFRA, PDGFRB, PDIA5, PGF, PHLDA1, PLA2R1, PLAU, PLSCR1, PLXNA4, PMEPA1, PPFIBP1, PTGS2, PTK7, PYHIN1, RAB13, RARRES1, RASD1, RGS2, RGS3, RUNX1, RUNX2, SCX, SERPINF1,
SERPING1, SERTAD4, SFRP4, SH3PXD2B, SLC1A3, SMAD7, SNAI1, SNED1, SOD3, SOX4, SRPX, SRPX2, STAT3, STEAP1, STEAP1B, STEAP2, SUGCT, TBX3, TCF4, TENM4, TENT5A, THBS2, TIPARP, TMEM119, TNFSF10,
VCAM1, VEGFA, VGLL4, WNT5A, YPEL3, ZBTB20, ZFP36L1, ZNF503
